Organism: Homo sapiens
Source: DisGeNET, all sources
Class: Disease or Syndrome

Score 0.3 or more (1):
STK11

Score 0.1 to 0.3 (36):
- APC (APC regulator of Wnt signaling pathway)
- ACVRL1 (activin A receptor like type 1)
- BUB1 (BUB1 mitotic checkpoint serine/threonine kinase)
- BUB1B (BUB1 mitotic checkpoint serine/threonine kinase B)
- COMP (cartilage oligomeric matrix protein)
- CTNNB1 (catenin beta 1)
- ECE1 (endothelin converting enzyme 1)
- EDN3 (endothelin 3)
- EDNRB (endothelin receptor type B)
- ENG (endoglin)
- GDF2 (growth differentiation factor 2)
- GDNF (glial cell derived neurotrophic factor)
- GNAS (GNAS complex locus)
- MSH6 (mutS homolog 6)
- KRAS (KRas proto-oncogene, GTPase)
- EPCAM (epithelial cell adhesion molecule)
- SMAD4 (SMAD family member 4)
- MLH1 (mutL homolog 1)
- MSH2 (mutS homolog 2)
- MUTYH (mutY DNA glycosylase)
- NRTN (neurturin)
- PDGFRA (platelet derived growth factor receptor alpha)
- PIK3CA (phosphatidylinositol-4,5-bisphosphate 3-kinase catalytic subunit alpha)
- PMS1 (PMS1 homolog 1, mismatch repair system component)
- PMS2 (PMS1 homolog 2, mismatch repair system component)
- PTEN (phosphatase and tensin homolog)
- RET (ret proto-oncogene)
- TGFBR2 (transforming growth factor beta receptor 2)
- BUB3 (BUB3 mitotic checkpoint protein)
- TRIP13 (thyroid hormone receptor interactor 13)
- CEP57 (centrosomal protein 57)
- SEC23B (SEC23 homolog B, COPII component)
- SEMA3C (semaphorin 3C)
- FAN1 (FANCD2 and FANCI associated nuclease 1)
- MLH3 (mutL homolog 3)
- SEMA3D (semaphorin 3D)

Score below 0.1, mostly text-mined (12):
PARP1, BMPR1A, KLF5, CDX2, CTBP2, CUX1, GAST, HMGA1, CXCR2, PLA2G2A, PLA2G7, PLA2G10

Disease: Intestinal Polyposis
UMLS: C1257915
